Organism: Mus musculus
Source: Mouse Genome Informatics, Mammalian Phenotype annotations of single-gene genotypes

Genes whose perturbation gives this phenotype (1):
- Sim1 (single-minded family bHLH transcription factor 1): Sim1<tm1Fan>/Sim1<tm1Fan> PMID:9784500

Phenotype: absent magnocellular neurosecretory cells
absence of the cells residing mainly in the hypothalamic supraoptic and paraventricular nuclei and in a number of smaller accessory cell groups between these two nuclei, and secrete the hormones oxytocin and vasopressin
Identifier: MP:0009468
Parent terms: is a abnormal magnocellular neurosecretory cell morphology
